Transcription factor: NFIX (nuclear factor I X)
Species: Homo sapiens
Database: ChEA3 tissue library, urinary
Content: genes co-expressed with the factor in samples of this tissue

Co-expressed genes (300):
THRA, MEF2D, MYO18A, EBF1, RIN3, SERPINH1P1, FOXJ2, AC069368.3, RP11-416L21.2, RP11-172C16.4, NR1D1, CEP295NL, BMPR1AP1, ADCY9, CTD-2313D3.1, ACTBP11, BTBD10P1, CALM2P2, ITPR1, CTC-512J14.7, RP11-350J20.9, RP11-430C1.2, ACTBL2, B3GNT2P1, TNRC6C,
RP11-615I2.3, R3HDM2P2, CNN2P10, RP11-39C10.1, TNS1, TRIM3, PRR13P4, LA16C-3G11.7, WASF4P, DNAJB1P1, HIPK1, SEPTIN7P7, RP11-618P17.4, TXLNB, PTMAP2, HLA-F, PRPF38AP1, RP11-351I24.3, PKMP2, YWHAQP7, RP11-157J24.1, RNF19BPY, RP11-77P16.1, TUBB8P6, KCNA4,
RPS4XP17, ALDOAP1, CTA-714B7.4, DYNLL1P3, CALM2P3, CD300E, CSNK1A1L, PROS2P, CDV3P1, NPM1P43, RANP3, BTNL8, RP11-641A6.5, HS6ST1P1, LST1, TMIE, SDC4P, RP11-23F23.3, RP11-30M20.1, BNC2, POTEKP, NPM1P6, TMED10P1, ANP32BP1, RP3-432I18.1,
RP11-567G24.1, ACTG1P21, ENSAP2, CAP1P2, BRWD1P1, CHCHD4P4, HNRNPH1P2, PLEKHA3P1, PPATP1, PTP4A1P2, RPL18P13, RP4-803A2.1, LETM1P2, CCDC9, SHC1P1, GNAI2P1, HDAC4, KRT8P5, RP11-438L7.3, STK24P1, RAP1BP1, RP11-241F15.9, POTEJ, RP11-164H5.1, AC079150.2,
RP5-972B16.2, SEPTIN7P8, AC079248.1, RP11-388B24.4, MSNP1, PTBP1P, RP11-307I14.2, RP11-93O17.1, CLIC4P1, RPL10L, ANP32BP3, RP11-352B15.5, CTNNA1P1, AC005795.1, BIRC8, IL27, RP11-417L14.1, H4C12, RANP4, NPM1P49, SMYD1, TUBB8, HSP90B2P, AC005077.7, HNRNPA1P43,
RPS8P3, KRT8P10, RP11-78H18.2, AC111200.7, RP11-74E24.2, EIF4A1P10, RP11-109P14.8, DHX9P1, RP11-572M11.2, UBE2HP1, PDZRN3, ALDOAP2, CTD-2410N18.5, PKMP4, HDAC5, TRIM34, TLN1, CFL1P4, UBBP3, ATP5MC2P1, RP11-32B5.1, RP3-486I3.4, ARL2BPP2, UBBP1, AC018442.1,
CTB-95D12.1, CD40LG, ACTBP2, RP13-75G22.1, DPP3P2, RPS15AP25, RP11-389O22.4, RP11-548K12.2, RP11-672L10.5, HNRNPH1P3, VEZF1P1, PHOX2A, NDUFB5P1, CPEB3, CCN5, SRPK2P1, NUCKS1P1, RP4-580O19.2, CTB-85P21.1, RPL7P11, HNRNPA3P15, PDIA3P1, MTRNR2L13, RP11-92C4.4, HNRNPA1P18,
KRT18P43, XPOTP1, RP11-57K17.1, RPS4XP6, RP11-759L5.2, PTMAP1, ABCF2P1, TRARG1, RAP1AP, AL138479.3, EEF1B2P2, HSP90AA6P, AC068137.13, SERBP1P6, AC108039.1, RP1-28C20.1, RP6-218J18.2, TUBBP8, MTRNR2L10, RP11-538P18.1, ACTR3P3, RPL19P14, RP11-147K6.2, RP11-514O12.4, RP11-137N23.1,
RP11-1217F2.1, RP11-161H23.10, UBA52P6, RPSAP31, RP11-204K16.1, MAPRE1P1, HSPA8P14, ARL6IP1P1, EEF1B2P6, TREML2, AC017079.3, RP11-296A18.5, AC009502.1, RP11-215P8.1, RPL34P33, DPH3P1, HSPA1L, AC013470.6, LGMNP1, CTB-158E9.2, CACNG3, RP11-129H15.4, RP4-570O12.2, RP11-229A12.2, RP1-182O16.1,
AC114755.4, RP11-1012A1.7, SMARCA2, RP11-524L6.2, EIF4A1P6, OLA1P1, SNX19P2, CTD-2061E19.1, COX6CP16, PTMAP8, RP1-146I3.1, GRK6P1, RP5-837J1.1, RP11-553L6.3, RP11-313E4.1, AC104076.2, FKBP1C, NUTF2P6, EEF1A1P10, HNRNPA3P2, IMMTP1, RP11-329A14.2, RP11-676M6.1, RP3-406A7.3, ACTG1P17,
RPL7P5, NFIC, RPS23P7, RP11-295H24.3, RBM8B, RP11-28P17.3, RP6-29D12.3, AC009413.2, DNAJA1P3, TECRP2, FAM120C, RP11-386M24.4, MYOCD, VEGFD, RP3-406A7.1, FLT1P1, PRKXP1, SBF1P1, HNRNPA1P46, DNAJA1P5, COP1P1, RP11-154D3.1, FABP3P2, CBX3P4, RP11-286H14.4,
MTND5P10, AC010492.2, HNRNPA3P1, CTBP2P7, RPL36AP6, RP11-379K17.2, RPL4P3, RP3-393P12.1, GVINP1, RPSAP28, RGL1, RP11-305L7.5, RP11-574F21.3, ZEB2, HMGN2P22, RPS15AP9, RPL17P51, RPL29P24, RP11-385M4.2, UBBP4, RP11-490K7.1, RP11-804H8.5, EIF5P1, ELL2P1, SSX2B
